SKGT4
Homo sapiens, Harmonizome dataset DepMap CRISPR Gene Dependency

Link: https://depmap.org/portal/cell_line/ACH-001654
Set type: cell line
Association: gene-cell line associations by sensitivity of cell line to gene knockdown
Measurement: relative cell proliferation

Genes (142):
TGFBR2 MMD2 TGFBR1 SUOX DGKA ODF2 ZEB1 IKZF4 EDF1 FBXL12 CTRB1 ASIC1 CAPRIN1 PMEL B3GNT5 GPR108 FAM3A KIF17 GNB1 SMAD3 UBALD1 GPD1 SSR4 AFMID MYL6
PAEP NCS1 UGCG MAVS HBS1L MAFG FOXM1 OR4S1 MTA1 TRAPPC9 TP53BP1 EDC3 KLF10 ERBB3 OR10J5 CLEC4G FKBP9 CHST6 ESYT1 RAF1 SLC45A4 PRM2 CLEC4M OR2B2 PNRC2
DIS3L PIK3R2 PPP1R14D DCP2 OR2B11 NRBP2 RPL41 ACOX1 ITGB1 GPR35 CANT1 MARK4 KCNA5 TAS1R1 QKI B4GALNT2 HSP90AA1 LIN54 GAL3ST2 MCTS1 MRC2 CD52 HEBP1 ITGA3 EGFR
HDAC7 NRDC CHRM1 MYPOP PARN CATSPERQ JUNB FANCI TMEM52B EDC4 FOXK1 OR7C1 OR1G1 PYM1 TSR3 NR1H3 CST1 GHSR OCM2 OR2C1 SACK1H CSF3R DLK1 MFF ATMIN
RMDN3 SMG9 NUPR2 HAVCR1 RAPGEF3 EVPL FIS1 SHC1 ZCCHC14 MICU1 HLA-C POC5 DEGS2 CDC25B C9orf50 OCM RSU1 GRK2 UNC45A FRMD1 SRPK2 ADA RPGRIP1 SKIC2 RESP18
IVD CTC1 C16orf90 PSG6 RAB42 KLHDC10 PCARE DISP2 PTP4A3 ARHGEF7 CMIP PPARG ADAMTS8 SLC52A2 EIF4E2 SEMA4A HDAC6
